Organism: Mus musculus
Source: MSigDB 2026.2.Mm, Mammalian Phenotype Ontology

Members (68):
Aars1 Abcc9 Abi3bp Adcy6 Adipoq Akap13 Alpk3 Apln Arsb Atp2a2 Atpaf1 Bag5 Bcl2l13 Cap2 Casq2 Chd4 Cnot3 Col1a1 Creg1 Crem Csrp3 Ctsl D830005E20Rik Dsc2 Egfr
Emd Erp44 Galnt1 Gja1 Gpld1 Grem2 Grk2 Gt(ROSA)26Sor Hbegf Hey2 Ier3 Il18 Klf15 Klk1 Kras Lmna Lrrc25 Mybpc3 Nek6 Nkx2-5 Nrg1 Pax3 Plce1 Pnpla2 Ppargc1a
Ppp3r1 Rbm20 Rxra Ryr2 Smarcd3 Sod2 Speg Synm Tbx20 Tecrl Tmem70 Tnf Tnnt2 Ttn Txnip Vcl Vegfa Zfpm2

Gene list: MP_DECREASED_HEART_LEFT_VENTRICLE_MUSCLE_CONTRACTILITY
reduced ability of the heart left ventricle muscle to shorten or to develop increased tension, often measured by ventricular ejection fraction volume
Exact source: MP:0031633
